Relations of Homo sapiens VGLL4 in curated interaction databases, through Pathway Commons

VGLL4 interacts with CCND3 (BioGRID) [PMID 33961781]; CDK6 (IntAct/BioGRID) [PMID 22094256]; CUL3 (BioGRID) [PMID 35563538]; DAPK1 (IntAct/BioGRID) [PMID 29513927]; EGLN3 (IntAct/BioGRID) [PMID 26972000]; ELAVL1 (BioGRID) [PMID 19322201]; HNRNPH1 (BioGRID) [PMID 26760575]; HNRNPL (BioGRID) [PMID 28611215]; IRF2BP1 (IntAct/BioGRID) [PMID 26186194, 28514442, 33961781]; IRF2BP2 (IntAct/BioGRID) [PMID 20702774, 26186194, 28514442, 33961781]; IRF2BPL (IntAct/BioGRID) [PMID 26186194, 28514442, 33961781]; LRRK1 (IntAct/BioGRID) [PMID 24947832, 29513927]; LRRK2 (IntAct/BioGRID) [PMID 29513927]; MEF2A (BioGRID) [PMID 15140898]; MEF2C (HPRD) [PMID 15140898]; MFHAS1 (IntAct/BioGRID) [PMID 29513927]; TEAD1 (IntAct/BioGRID/HPRD) [PMID 15140898, 26186194, 28514442, 33961781, 35140242]; TEAD2 (IntAct/BioGRID) [PMID 32296183]; TEAD3 (IntAct/BioGRID) [PMID 26186194, 28514442, 32296183, 33961781]; TEAD4 (IntAct/BioGRID) [PMID 24525233, 26186194, 28514442, 31559693, 33961781]; TERF2IP (IntAct/BioGRID) [PMID 21044950]; TRIM25 (BioGRID) [PMID 29117863]; USP11 (IntAct/BioGRID) [PMID 26186194, 28042509, 28514442]; YAP1 (IntAct) [PMID 24525233]; ZYG11B (BioGRID) [PMID 33961781].